Set: HP_CEREBRAL_VENOUS_THROMBOSIS
Species: Homo sapiens
Database: MSigDB 2026.2.Hs, Human Phenotype Ontology
Description: Cerebral venous thrombosis. Formation of a blood clot (thrombus) inside a cerebral vein, causing the obstruction of blood flow. [https://orcid.org/0000-0002-0736-9199]
Exact source: HP:0005305

Members (9):
- SERPINC1 (serpin family C member 1)
- HABP2 (hyaluronan binding protein 2)
- PROS1 (protein S)
- MTHFR (methylenetetrahydrofolate reductase)
- PROC (protein C, inactivator of coagulation factors Va and VIIIa)
- F8 (coagulation factor VIII)
- F2 (coagulation factor II, thrombin)
- F13A1 (coagulation factor XIII A chain)
- PGM1 (phosphoglucomutase 1)
